Organism: Homo sapiens
Source: MSigDB 2026.2.Hs, BioCarta pathways

Members (17):
CYTH2 CLTB ARF1 ARAP1 CYTH1 COPA ARFGEF1 ARFGAP1 CYTH4 GPLD1 ARAP2 ARFGEF2 GBF1 ARFGAP3 ASAP1 CYTH3 ASAP2

Set: BIOCARTA_ARAP_PATHWAY
ADP-Ribosylation Factor. ADP-ribosylation factors (ARFs) are 20-kDa guanine nucleotide-binding proteins, members of the Ras GTPase superfamily that were initially recognized and purified because of their ability to stimulate the ADP-ribosyltransferase activity of the cholera toxin A subunit. We now know that they are critical components of several different vesicular trafficking pathways in all eukaryotic cells and activators of specific phospholipase Ds (PLDs) (reviewed in Refs. 13). ARF interacts with many proteins and other molecules that regulate its state of activation or are involved in its intracellular function. Arf proteins cycle between GDP-bound, inactive and GTP-bound, active forms, and the cycling is regulated by specific GEPs and GAPs. Members of the Arf GEP family can be grouped into two major subfamilies on the basis of their sequence similarities and functional differences. The high-molecular-weight Arf GEP subfamily includes yeast Sec7, Gea1, and Gea2, and mammalian BIG1/p200, BIG2, and GBF1, which all consist of 1,400 2,000 amino acid residues. Many Arf GAPs are multidomain proteins and have been found to interact with multiple signaling molecules. For instance, ASAP1 has a PH domain, ankyrin (ANK) repeats, proline-rich and Src-homology (SH) 3 domains and has been shown to bind PI(4,5)P2, Src, and Crk. PAPa/PAG3, with a similar domain structure, binds phosphoinositides, Src, Pyk, and paxillin. The GITs bind bARK, paxillin and the Rac/Cdc42 exchange factor PIX (also known as Cool). ASAP-related proteins, ARAP1, 2 and 3 have Arf GAP, Rho GAP,Ankyrin repeat, Ras-associating (RA), and five PH domains, and therefore have the potential of integrating four signaling pathways.
